Curated Gene Ontology annotations of one organism
Evidence codes: ISS sequence or structural similarity

mitochondrial inner membrane (cellular component, GO:0005743)
- MT-CYB (Cytochrome b): located in, ISS

Organism: Pseudorca crassidens
